oviduct (part 1 of 3)
Sus scrofa, TISSUES (Jensen lab), experiments channel; confidence from 1 to 5

Either of a pair of slender ducts through which ova pass from the ovaries to the uterus in the female reproductive system of humans and higher mammals.

Identifier: BTO:0000980
Parent terms: is a internal female genital organ
Aspect: BrendaTissueOBO

Genes annotated directly: confidence 0, Array (3384):
DCUN1D4, LOC100153366, CRTC2, PDE11A, ZDHHC7, BCL7B, TYW5, LYSMD4, POGLUT3, LOC100623999, RECK, ARHGEF40, TMEM242, PSMC2, MIR105-2, NPW, TAMM41, LOC100514282, SOX21, NUP93, RUFY4, MRPL10, SLC46A3, CCNQ, ZBTB16,
ME2, SLC1A5, SLC4A7, VPS18, ZNF81, CACNA1G, HMX2, PELO, INTU, NDUFB5, ARHGAP29, DCAF10, SOCS6, DCLRE1B, LIF, ADAMTS3, HPGD, HS1BP3, FRMD8, GLMP, EIF2AK1, LOXL4, GREB1, PCYOX1L, PIM1,
TAFA3, UNC119, ZAN, TUBGCP3, CLK3, NSRP1, ADAMTS2, RAB31, KSR1, NEURL1B, ZRANB3, ZNF648, QRICH2, FXN, HEPH, ZNG1, QRFPR, ATF5, EXOSC6, ANKRD46, OMA1, ALDH1L1, PENK, MAFK, LOC100620339,
AOC1, GRIA1, RMDN3, DYNC1LI1, AMPD3, RANBP6, KCNJ2, NICOL1, DHX30, CDH22, MTOR, BTC, TCEANC2, GRP, DENND4B, KCNK13, AMBRA1, ELAPOR1, NDUFA3, AMIGO3, ARHGAP18, SCN5A, STOX1, FBLN7, COL8A1,
MINDY3, TRAF4, FGF23, PPP6R2, CITED4, HABP4, DHX34, PHYHD1, APEX2, ZNF622, TMEM138, TTC7A, LLPH, KCNJ14, PRXL2C, CERS6, SMAD9, BZW2, IFNA1, MSRB3, CCKBR, PLEKHM3, ADPRS, MIER1, MRPS2,
UCK1, RNF44, TBCCD1, SYNDIG1, CD68, SLC26A2, HMGXB3, HK3, SEC14L5, CNTN5, LZTS1, DOCK10, DNAAF19, NRIP1, ZNF79, OPRK1, MIDEAS, VIPR1, UBALD1, SNX16, SUMF1, TRIM4, LACC1, DNAJC17, NRIP3,
RIPOR2, IGF2BP1, LYN, TRAPPC13, FITM1, WFDC3, KCNB1, ALKBH6, PCNP, PWP1, PAK1IP1, TARBP2, ATG12, PRDM12, SLC5A9, ANTKMT, DCAF13, ABRACL, NEDD4, CCDC89, ITGB2, KCTD6, RASSF10, CD302, SLC38A10,
FRMD3, TMEM158, MIIP, RBM12B, ASF1B, A0A5G2QZE0_PIG, MEGF8, SNRPD2, CRELD2, GNB1L, C1orf158, PPFIBP2, SLC2A11, NDUFAF5, ME1, HPD, KRT25, PROM2, PUS3, ATP5ME, CHMP1A, SLC52A2, RNF183, C14orf119, PAQR6,
PNPLA2, PRDM15, UBXN8, DLK2, MARK4, RADIL, FAM3D, PSD3, BCL2L13, REV1, INTS2, DDX55, NARF, GPR83, TMEM63C, CCDC137, NCKIPSD, P2RY1, S1PR3, LRRC38, PDRG1, EPB41L3, ARL10, MAGI2, LOC100514860,
ISG20L2, SLC26A5, COL21A1, GUF1, ZFYVE26, RPL26L1, TBC1D10A, PACS1, GUSB, RINT1, ZBTB8A, CYP21A1, CHL1, ZNF18, TMEM44, POLD2, SLC25A53, LOC110255360, ZNF184, MIR184, UBA5, TTR, MOB3C, PTGFRN, ADORA1,
SGCA, LRRC8B, TXNRD3, TFPT, ZC3H3, PHF14, NGB, DUSP13B, MROH6, NPAS3, FBXW8, FBXO4, TBC1D8, RECQL5, IGFBP6, AKIRIN2, GATM, LAPTM5, SRGN, RIC1, TFEB, DMAP1, BID, MVK, F1RN91_PIG,
DNAJC2, UBXN2A, DRAXIN, CBX2, TCHHL1, PLIN2, PIGQ, FGFR3, A0A287AW63_PIG, MIR505, MAP3K20, NUBPL, SNX10, SLC7A1, PML, WNT4, RINL, SLC5A8, I3LND9_PIG, XKRX, LOC100157955, ERFE, ADA, FOXE3, LRRTM3,
PPRC1, SPCS1, CLEC3B, CPLANE2, SCUBE1, DARS2, KIAA1958, ARL6IP4, A0A286ZHX0_PIG, PRRT2, ADARB1, ARPC3, HIGD1A, NKX3-1, ASPHD2, EIF1B, PTRH2, HPRT1, PYM1, APOBEC3B, MIR935, MCM10, TOR4A, WBP2, INPP5J,
CDH16, PDZD11, POFUT1, VPS16, ZNF7, SUMF2, AGAP3, KIF3C, TAMALIN, ITGBL1, MEOX2, AEBP1, LOC100524016, NDUFA5, ASL, GEN1, TMEM8B, SLC11A1, MAP2, MED8, LOC100518330, PPAT, NECTIN2, ISOC2, TAF8,
MGAT5, SENP2, FOXQ1, DNHD1, GPT, MIR214, TMA16, SLC9A2, WDR46, TST, DNAJB14, GPD1L, TMEM65, PNPLA4, CHDH, INTS11, TAF12, ZC2HC1A, HAVCR1, MIR99B, FANCM, DIS3L2, WHAMM, TMEM168, DAB1,
IPO4, HCRT, DCLK2, ELL, MYL1, HOXA3, CTNNA2, PDZRN4, EFHB, IQCB1, FCGBP, RDH14, EZH1, CHAF1B, KRT72, F1RYH2_PIG, DHX36, RNF135, BRICD5, IL1A, RELL1, EML2, OLFM1, MRPS18B, GPR108,
TLDC2, PRPSAP2, ING1, VPS8, IZUMO2, SFMBT1, CENPP, CEP162, SARNP, EXD3, MAPK4, ARHGAP45, BCS1L, DPH1, DAP3, PEX13, ABL2, WASF3, IGFALS, KRT75, LAMTOR1, CACNA1I, COL8A2, CDH18, S100PBP,
DYNC2I2, CACNA2D1, LOC100153240, GTPBP4, MCMDC2, SKA3, CELSR3, FMO1, ATP6V1H, GPAT3, COMTD1, MAP1LC3A, TXLNB, TSFM, DENND2B, CTNND1, BPIFB2, COX10, FTCD, BCDIN3D, INHBA, VSTM2A, KPNA7, SCNN1D, CAMSAP2,
FECH, PSMA5, DUSP3, HMGCL, LOC100512210, GLA, RBM42, PRSS23, SIGIRR, NUB1, RABAC1, ARAP2, HDAC5, DUSP5, NCLN, SLC25A16, LRRC73, MIR187, ONECUT2, CORIN, TRIM14, NMUR1, SEMA4C, HEYL, WDR24,
AS3MT, PGLYRP1, FAM3B, NKIRAS2, NFX1, FAM178B, P2RX6, PRIM1, ABHD11, LOC396787, SERPINA7, ATP6V0D1, CHST15, TRIM29, DDX31, C12orf65, GGA3, FRZB, ATG9A, AK2, C19orf12, MRE11, UTF1, IRAK2, RASSF2,
IFNAR2, LETM2, VIL1, EMID1, POLR1A, ERI1, ASAP1, LOC100738739, GTPBP10, TMEM268, POLR3F, POLDIP2, SCN8A, DENND2C, MLKL, SIRT7, GNRHR2, NUDT17, PHKG2, DCTN3, WWC2, RNF151, DHX8, C9orf131, DLL1,
MUC20, MATN1, PSMC6, NPRL3, RAD54L2, MRTFA, KIF4A, PDCD1LG2, LOC100515166, OSBPL10, PHKA1, SLC25A33, SLC35F3, LOC100512174, SNX18, LAMP1, KNG1, OBP2B, TRIM7, AIFM3, RRM2, ADGRF5, ACADM, S100A6, IMMP2L,
VILL, PIAS4, CHGB, ATL1, HMGB3, PDSS1, MLST8, ISM2, MAPK8IP3, C5orf49, TRDN, CBX1, KDM3A, NUDT5, KDF1, INPP4B, CORO1A, I3LQ36_PIG, YIF1B, PLCG2, NOCT, TBC1D2, ZNF395, BBLN, ZBTB48,
DNM1, YOD1, LOC100152940, PSMA2, EPHB4, GFER, PEX12, INO80B, A0A5G2RBJ3_PIG, PLAA, CIART, STPG2, DRC1, CAMK2N1, JAM2, ULK2, RAC2, CDK3, LOC100522225, CSMD2, CCSAP, TRMU, ANXA8, LOC100736569, RGS3,
POLE, SLC12A9, SCRT1, SLC22A3, GHRHR, LPAR4, C11orf97, RECQL, PRKAA2, ZNF684, C5orf30, LOC100621521, SLC25A20, MGAT2, F1RXJ3_PIG, WRNIP1, COMMD6, GSE1, PRSS16, MRPS31, MTFMT, ADAMTS12, PHLPP2, TSR2, TRAF7,
RSPO3, UPB1, MGST2, NAA16, UBR7, SH2D3C, ZUP1, UNC50, C6H19orf18, ZW10, MAGEF1, PLD1, C16orf58, GLE1, POC1A, TNIP1, SOHLH1, KCNG4, CHST9, ZNF582, LOC100513362, ZNF518A, MPLKIP, STBD1, DNAAF6,
PKLR, KIAA1217, NSUN4, ELFN2, GALK1, RIPOR1, CENPA, CHI3L1, TDP1, F1RWE6_PIG, SELENOM, MAN2A2, LARP6, ABCA1, METTL24, CCDC15, CARD10, FAM170B, THAP7, B4GALT2, TBC1D8B, CCM2, NANOS1, A0A5G2R0P8_PIG, CFAP61,
CUEDC1, TRIP4, LOC100524508, UBE3A, C4H1orf52, POLR1B, ANK1, TTC38, PWP2, CDPF1, CD53, CD36, SLC24A2, FBXO25, ACE2, GOPC, THBS3, CTSA, KCNN4, VSX2, F1RF63_PIG, IFI35, NTPCR, HNF1A, PPIP5K1,
C14H8orf74, CCL17, SLC16A5, HMX1, ACBD5, TMEM132B, LACTB2, C1GALT1C1, ZNF514, SSRP1, LOC100525318, LMTK1, TOMM40, C7orf50, ADAM10, NFATC2, MSI1, GGA2, LPIN1, ZBTB37, OR51E1, C20orf27, PNCK, WFIKKN2, NSD1,
LRFN3, KIF18B, ATRIP, ZNF830, BICD1, LCP1, EFNA4, RASGEF1A, SERPINB9, TTC9B, FDXACB1, TTI2, GPR155, PRPF31, LOC100737912, BLMH, A0A5G2RGZ8_PIG, ENTR1, ZNF385B, IQCC, EPHB3, PAG1, MKRN2, RUNX1, SRGAP1,
EOGT, NDUFB1, ETFRF1, RAD9B, B4GALNT2, RFC1, ZNF583, RAP2C, UBE2G2, APOOL, F1RXJ8_PIG, TRAF5, HAUS7, KRT10, RAMAC, FCER1G, MIR324, MICU3, RRM2B, ABCC3, SDR42E2, WDCP, ESRRB, GZMB, SUGP2,
MIR98, NDUFS1, SMG6, PANX2, MRPS30, INPP5F, STK32A, POLR2J, MCF2, ADPRH, HNMT, SETD6, RAP1GAP, MICALL1, RNF123, CAPG, MIR218-1, SLC3A1, NELFB, RILPL2, MAP3K14, TNXB, DRC12, NOL8, KBTBD3,
ADI1, QPCTL, LOC100624226, LOC100517649, MAN1C1, C15orf39, SLC66A2, NUDT14, CTNNBIP1, MMP7, RASL10A, TOR2A, MNX1, GDAP1L1, ANKRD60, FAM171A2, ADRB1, A0A5G2QG23_PIG, FOXD4, NUP62CL, TUBB1, ZNF250, BAG4, TIMM29, LOC102164650,
PKD1, E2F6, GPR39, ADAMTSL1, ITFG2, ZKSCAN5, PPP2R5B, ANKMY1, KIF23, TCF15, HMBS, EPHA5, LTV1, AKT2, MLH3, PPP1R13L, HSPBP1, GDAP2, ANKS3, MCUB, SERPIND1, ACAD10, CCDC59, WRAP53, ZBTB18,
FAM131C, WFDC5, PRDM1, SGF29, TDRKH, TCP11L2, ANAPC11, INTS6L, CAMK1, CHD1, VCAM1, REM2, KRIT1, RAPGEF5, GEMIN2, SESN2, ATR, WDR90, SLC16A7, HELQ, RFLNB, TTC24, RWDD3, XIRP2, TRAIP,
FIGLA, DHX58, ASPN, TMEM139, A0A5G2QDW9_PIG, PAPSS2, OTUD6B, GPR176, HYPK, ORAI3, IFFO2, CXCR4, RP1L1, P2RX2, LAMA3, DIS3L, ZDHHC18, FAP, IRF1, LOC641352, CLN5, SYNJ1, ABTB1, ZNF48, A0A5G2QQM5_PIG,
ZNF662, SUGCT, SCYL3, GAN, GARIN1A, CBX4, POP4, KIAA1328, KCNE3, XYLT1, LRSAM1, F1S1S3_PIG, DPY19L1, EFHD1, EFCAB5, ARHGAP6, LMBR1L, GOT1, ARHGEF38, CADM4, PLOD3, TMED5, ERMARD, MAP1A, IL22RA1,
THBS2, AK1, CORO2B, INTS5, RRN3, TNFSF12, LOC100516891, TPRG1L, CMTR2, CD164L2, GTPBP2, INKA2, RPUSD3, EDEM2, KIF1C, C12orf66, FBXL6, OTOS, CNGA2, ZMAT5, FANCB, TOMM20L, NUDT2, PRKG1, ZNHIT6,
DGKZ, INF2, IGSF8, AP1S2, ARHGEF7, PPP2R5D, SEC61G, ABCB6, RASGEF1B, SCARF2, HAGHL, MEOX1, CDC37L1, METTL21A, WDR73, GXYLT2, LRFN5, CAP2, LOC100522401, SLC41A2, ZNF449, SIM1, ZSCAN12, SLC66A1, RASL12,
WDR87, TTF2, TIGAR, PANX1, BAMBI, NDUFA10, RXYLT1, TCERG1, ZNF511, ZNF624, BCL11B, CCDC180, SLC2A13, LOC110255217, TRIM66, TLK2, C6orf62, MRS2, CGNL1, AMBP, CCT8L2, MRPS18A, SLC25A21, ILKAP, IFT80,
SLC26A7, TATDN1, DIO2, ZDHHC1, NUP42, FBXO36, LOC100512181, PMP2, USP18, UNC5D, ACAD11, INPP5B, SMARCD3, PTPA, OSGIN2, CYB5R1, FRG1, DNAAF1, FOXA2, CMPK2, C1orf131, MXD1, NME2, TBC1D7, KCNK17,
SNUPN, PARVG, USP47, RIPK4, PDE4B, RELN, NUDCD3, ISM1, PFDN2, NUBP2, RAB11FIP4, NKX2-4, LOC100523310, MRPL28, FAH, C1orf189, WNT7A, LOC100153093, PER2, TOP3B, EDAR, PUS7L, RPS6KA6, SANBR, KIF14,
RPL17-C18orf32, ATP10D, RAB34, HAND1, C14H22orf15, HES6, SYNPO2L, MTERF2, RNF6, DNAJC9, VDAC1, CXXC5, RPL10L, RGSL1, UTP14A, PGP, KIF20B, MYLK4, FBXO40, SEC16B, CSMD3, GRB10, TMEM120B, ARL3, SEMA6D,
TAF4B, ALKBH2, SHPK, PRKAG3, MAN1A1, A0A287B4H3_PIG, DBP, FILIP1L, PIGR, GPD1, AKT1S1, CA2, DHCR7, CD69, SLC24A1, BPIFA1, ZBTB2, SOAT1, TMEM176B, SLC4A11, ZNF76, JAM3, GAR1, CHODL, MIR411,
SMYD4, CATSPERG, RCCD1, ELP5, KDM4C, DDX59, ANO9, B4GALT3, FASTKD4, PFKFB1, SNRNP35, TMEM259, RAD51, LRP12, TRIM35, MCRS1, TSPAN7, RABGGTA, CYP7B1, VDR, AASS, JADE1, TREML1, TSEN34, SRD5A1,
SYNC, SLC49A3, TM6SF1, ADAMTS20, CADM2, PRR13, SHARPIN, BCAT1, NEK3, RRP9, LY75, PRPSAP1, CDR2L, MAMDC4, SPOCK2, SIRT1, ZFP92, PFDN6, SERTAD4, RAD51C, VWA2, NAA30, ZNF697, CDKN3, LIPE,
NOSTRIN, ZNF276, MYPOP, OGG1, FUT1, E2F1, PTK2B, IL34, TCEAL4, GP2, RBM24, LRRC34, LOC100156766, NEXMIF, HMGA2, LOC100522130, PPP1R21, REEP6, RGS12, THAP3, JPH2, RPA2, DUSP2, CTDP1, SLC68A1,
ORAI1, NPC1, RBM41, CIITA, MTMR9, SORCS2, TREM1, DDX51, GLRX3, PPP1R16B, CHCHD5, MAP3K8, THAP5, STEAP3, PCGF3, SCIN, A0A287B6P1_PIG, JPT1, TMEM160, DMXL1, MYCT1, IL15, GRAMD1A, ENTREP2, GOLGA2,
ARMC7, UNC45A, HTRA3, PLCXD3, FGF14, SPHKAP, PNOC, NPFF, HENMT1, PTCD3, MTRR, CEP57, TSR3, CCDC198, PPP1R35, ADAM8, PLA2G6, KCNIP1, CHMP6, SUPT6H, ENGASE, GSX2, ACP6, PGAP6, TSPAN9,
SLC36A4, ZBTB26, CYB5D2, HHIPL1, CSK, NPL, NAGA, SACK1B, NIPAL4, ANKRD49, SELENOT, TNK2, AACS, SYMPK, JMY, NAAA, QPRT, AEN, DNPEP, RABL6, STOML1, ALOX5, NANOG, POGLUT1, MRPS5,
FGF8, TRIM45, HDAC8, DLL4, EYA1, NFKBIA, FTH1, NUDT1, VCF1, ZNF671, RCHY1, ABCG1, LOC100513863, TNFRSF19, GON7, ZNF521, POU2AF1, UMPS, HDDC2, LOC100152873, MFN2, ORAI2, RAD17, PM20D1, PPP1R8,
LOC100153340, TICRR, PPEF1, HPSE2, NSUN3, CCDC102A, TRMT61B, SORD, ERBB2, SLC35F1, AP5M1, ANKRD13B, HSF1, C15H2orf69, ZNF711, PEX14, UBE2L6, FAM3A, TLNRD1, GPATCH4, IPO8, TPT1, SFSWAP, PMS2, RFXANK,
EIF3M, RBM23, UPP1, CKMT1A, NXT1, SGK1, ACBD6, SSTR1, SOD3, TNNI3, LRRC24, MCCD1, GRK4, ALKBH8, PRSS56, SPOCK3, EPDR1, RBM19, TUBGCP2, ARID3B, MIR29C, TASOR2, SEMA3A, ZDHHC14, MRPS17,
BPI, FKBP1B, TTC23, TRAFD1, MAP2K5, TMEM198, FCSK, USB1, DMPK, IRS4, LOC100154042, PHTF1, GLI1, RAB11FIP3, PSD, EXOSC2, IL2RG, BCAM, ZNF235, USP28, SFXN5, TRNT1, TRIM26, SNX11, GABPB2,
ZNF674, P4HA3, EMC3, ERBB3, AXIN2, TMEM243, ZER1, RNF222, NSUN6, PPP2R5A, NLRP7, CELF1, ZNF25, ACOT7, MAIP1, GSS, PABPN1L, BMP6, PTPRC, IFT140, H2AC1, MELK, C2orf72, SLFNL1, C3H2orf42,
FMO2, SLC18A2, POU6F2, MIR503, ARHGAP36, FSCN1, FTSJ3, HSPA14, SLC30A4, NDUFS7, C12orf10, ERCC6, PPL, PNPLA8, LOC100623255, TLR8, GRAMD2B, NDC1, DNASE1, ZNF646, DIPK2A, RMC1, PNKP, SDR39U1, TXNDC17,
CRADD, THAP4, LRTM2, FPGS, SYTL1, WNT5B, PLAG1, SPINK4, NELFA, GPR183, MPHOSPH8, ABHD1, USP35, KLHL29, FASTKD2, RAF1, FDPS, HYCC1, PHYKPL, GPSM3, SGMS2, TMEM192, ZCCHC8, RAB3B, MX2,
SLC38A11, HMX3, FNDC3A, DDRGK1, TRPV5, ABCG8, KPTN, FBF1, ADAMTS19, PPP3R1, MESP1, GRIK3, SLITRK5, C4orf33, WIPI2, IL18R1, CASP6, CYP4V2, ZNF283, LOC100158011, DNAJC18, TCAP, PCSK4, NOL10, ACADS,
OLIG1, GAREM1, FCN1, CLEC14A, POLD1, SF3B6, SLC36A1, PRND, GADD45G, LOC100152428, NPAT, PPP5C, ZNF512, SYT1, UBE2J2, MYT1L, DNAJB12, RASSF1, NRAP, STOML2, APH1B, APLF, UBIAD1, FSIP1, NEDD9,
STX12, DCAF11, GORAB, PARS2, DUSP10, SLC26A6, SEC11C, INPP5D, TLN1, CISD3, OSGEPL1, TMEM266, RNF157, PEAR1, SNTB2, RABGAP1L, SLC19A2, FEM1C, ZC3HC1, TNNC2, BOLA3, EDA, CIAPIN1, NDUFB9, ADAT1,
MANSC4, GSTA1, CDC34, HHIP, SCNN1A, ABCA7, GTF3C1, RIMS1, MRPS7, TFR2, FUT9, CARD19, CCDC28A, LOC100625810, LIMK1, C2, MRPS27, SMYD5, SNPH, CAMTA2, C7, SLU7, DISP2, C1RL, TRAPPC14,
BCL10, P3H1, PRR15, SCUBE3, DHTKD1, ITPKC, KYNU, MAP7D1, KBTBD7, NUDT13, LIMS2, SP6, SYT9, NOX4, CSF1, HOXC13, ADCY1, TCF7L1, FAM216A, SLC8A2, TRIM68, SRXN1, CLEC2D, S100A10, TMBIM1,
LCAT, GLI4, SV2A, ITGA5, CAMK1G, HOXB4, ARHGEF39, CD22, FGF9, FANCG, SPATA13, LOC100520992, UTP20, RPS27A, LYPD6B, PROK1, NT5C, HSPBAP1, VENTX, HOXD3, PTK7, SDF2L1, CDC25A, CSPG4, TTLL7,
PHYHIP, ELP1, HSD3B1, SNRPC, HR, VWA5B2, ZBTB35, LOC100524737, ATG14, TMEM255B, SERAC1, POLE3, DNAL4, SEPTIN9, MIR504, A0A5G2QXZ6_PIG, TP53, SCRN1, CD84, HIRIP3, SYDE2, SMYD1, CCDC61, NDUFS5, ssc-miR-92a,
SPATA20, ZNF35, CSRNP3, APOA1, UBE2T, RASGRP1, LOC110259080, GPATCH1, LOC102158679, MTG1, STMN2, STK25, AMIGO1, HSPA12A, EDARADD, EPHA7, CD3G, TMEM230, LONRF1, KCP, RGS1, WDR25, SFTA2, SOD2, F1S7L1_PIG,
NOP2, KLHL1, HECTD3, ELL2, SLC45A4, LAMTOR2, SEMA7A, MYLIP, SCG5, MNMIP1, NDRG2, KCTD7, XRRA1, TMEM212, ATP5MG, FOXRED2, XRCC2, OXNAD1, STARD10, TNS2, SLC27A3, TMEM140, NDUFA8, ARNT2, FAM193A,
ZFTRAF1, ABTB3, BCORL1, MICALL2, SEL1L3, LOC100513889, CORO6, LRRC57, NR4A1, IKBIP, CASS4, COL4A4, PCMT1, SPDL1, TMEM114, GJB1, SELP, NDOR1, PAPPA2, GABPB1, TIAM1, PPP2R3A, PKD2L1, TBC1D12, AFG2B,
USP11, MERTK, COL13A1, F12, RAB29, GINS2, RGS16, FYB2, PTPN7, METTL2A, LOC100622424, PHF23, BCAS4, AGTPBP1, PSMG4, MYH7B, ELMOD3, FASTKD1, CRLS1, SATB1, MPZL2, ZMAT1, KIF22, ZDHHC23, PPP1R3D,
LHFPL7, GEMIN8, ssc-miR-2366, RPS11, CASR, ZDHHC2, FN3KRP, UTP18, PDP2, EPHX3, DPM2, PGAM5, FMN2, HP, CSF3, RFX5, BAG1, ITM2A, KCNE4, PMM1, ECHDC3, TACC3, NEFM, CP, PLA2G1B,
TMEM129, SMC2, KIAA0319, A0A5G2QGQ9_PIG, SGTB, FKBP3, UCHL1, SKIL, SPATA3, PAK3, HPS5, MCAM, RPL3, SPART, SKOR2, RNF7, TACC2, PCYT1B, UBE2B, IGF2BP3, BNIP1, LOC100738642, CD200R1, UBTD1, TMEM178A,
MOB4, ARF3, MRPS34, TMEM237, RMND1, CYB561D1, LRP11, WNT9B, EML5, RASL11B, PALB2, GARIN5A, TMEM239, DENND2A, ASXL3, SLC60A2, ABCF2, SSX2IP, RBM45, E4F1, HAO2, CCDC92, ATP6V1F, SLC7A4, GRM2,
CHMP4C, NLE1, ssc-miR-365-3p, SDSL, LRP2, EFR3B, FNDC4, RNF20, ZNF831, CSKMT, SMIM19, SSBP3, CD8A, ITGA2B, CMTM5, OSGEP, ZNF287, SEPHS1, NHSL2, BCL6B, TLCD1, POU3F4, MIR9-1, FLOT2, S100A14,
TACO1, ZNF629, FGL2, LOC110259162, ERMAP, RGP1, SPACA4, HOXB6, SH3GL2, BRAT1, PRLR, OSBP2, POLR1F, A0A287AP59_PIG, DBNL, OSBPL1A, PTPRB, DBF4, STEAP1, TAF10, MGAT4A, ZSWIM8, RIPK1, COL4A2, COL4A6,
SLC25A34, PCGF1, OTUD7B, CSTF2, AGAP2, PELI2, BMP1, GMPS, NHLH2, TTC27, TOR1AIP2, ZBTB12, PTPRJ, ABHD10, DLX1, ADGRG5, SEMA4A, TUBGCP6, PGAP3, STRA8, MT1A, OAZ2, A0A5G2RHI4_PIG, CNTN1, LGALS7,
SAG, CLN8, IVL, ZNF655, SNX20, ETS2, ENTREP3, NFYA, IL18BP, GRAP2, MAP6, NOB1, HEPACAM, EME1, KIFC3, MYCN, SNRPD3, TRMT2B, LOC100515837, LIN37, GLTPD2, SHROOM2, GRM7, LOC100523624, ZBTB8B,
SPRY4, NEK8, DACH1, L3MBTL3, FAM171B, TTC39B, SLC4A8, RNF121, NTN5, CEP85L, S1PR2, COL4A5, PRICKLE3, PCDH15, UBA7, RAD51AP1, CRNN, POLR3B, ADAM11, CD247, CLSPN, CUX1, GPR37L1, FOXP2, SH3GLB2,
NOC4L, ADRA2B, DIPK2B, RAD52, KIAA2013, PRKN, ABCF1, TTYH2, PRICKLE2, SOX11, CACNA1E, ESPNL, CTF1, SCART1, DUOX1, NR3C1, NKG7, GREB1L, ELAVL3, IRGQ, ALDH16A1, VWF, MFAP2, THNSL1, AP1S1,
C11orf80, BAX, RPUSD1, PKN3, HAUS1, OBI1, SRRD, OR6V1, CA5B, ORC5, PIF1, CNKSR3, PLEKHO1, KCNQ5, PARP11, CD93, SMAD3, HADHB, RGS10, CD40, BMPER, CECR2, CD34, F10, KIFC1,
IFI30, MS4A8, NKX6-1, SOWAHB, ADAM15, SUV39H1, TCF23, NR1H2, GPRASP2, ZPR1, PSMD6, LEPROTL1, NKX2-8, ZFYVE27, LOC100153094, ZNF576, TUBE1, SPC25, RPL22, PAQR4, PACRGL, ERN1, SASH3, C1orf53, FAT3,
SLC39A14, TNNI1, FAM217B, CENPF, NUCB2, MYBPC2, SPSB3, PRR35, TTK, CGREF1, BLVRA, MORC3, PRDX4, CALY, LOC110258642, HMOX2, INIP, ETNK2, GSTZ1, CAPN3, MIR181B-2, COX17, EBF4, SLC13A4, KDM6B,
IL11RA, PDYN, THYN1, ARHGAP44, USP43, RHOV, ADAMTSL4, ATP5MK, CMSS1, OASL, SYPL2, TIMP4, NIPAL3, KIAA0754, SCARA5, CNST, GALNT5, MTMR10, MRPS11, NDP, GPER1, ZFAND2A, LOC100152710, TUFT1, TMEM63A,
A0A5G2R6Z1_PIG, ABCA3, USP36, ATOH8, IL17RC, CYP2U1, PCDH1, TNFRSF1A, KCTD10, NPTXR, MRPL46, RASA2, CCDC88A, CREB3L4, RIN3, CYRIA, GRHPR, ACER2, COX18, CTTNBP2, SLC4A1AP, FBLN5, FOXL1, HOMER2, GATA2,
C5orf34, FBXO5, GTF3A, MAGOHB, GHR, IGSF11, PSMD9, SCO2, SPHK1, UNC45B, C4orf46, TBC1D16, PTCD2, MMGT1, CHRDL2, NOAZFP, SH2B1, ATXN2L, TMEM127, SACK1D, ALG5, IL4R, A0A5G2QE41_PIG, POPDC3, TMEM201,
VPS33A, RITA1, CFAP251, FBXO22, PRDM10, TUB, PTGER3, ABL1, LOC100524873, MIR1285, ZNF839, KIAA0513, CEP104, ARL9, OLFML2A, CTRB2, TSC2, NDUFAF2, KIF21A, AHSG, GALP, BOLA1, CMTM7, FIG4, PTRH1,
SLC26A1, TRIM15, BLOC1S1, ANGEL2, RIPK3, NPHP3, CCDC126, RAB37, ZNF689, CLIP2, METTL25B, TRIM62, TUBGCP5, TIMM10B, F1S6W1_PIG, SCAND1, MPI, PMS1, AP4E1, NECTIN4, AZIN2, PDE7B, UNC80, UBN1, ZC3H4,
SORCS3, DDX23, EXOG, PPP1R1A, POLR1E, KIF12, SLC18B1, CACNG5, AMER1, CAPN5, PAAF1, ARHGEF5, ZNF182, XRCC6, ARHGEF1, RRP1B, A0A5G2RNA6_PIG, ADHFE1, NDUFB11, CORO1C, DUSP28, TAF13, DACT1, PIK3R4, UBAC2,
DCBLD2, LOC100157018, CEACAM16, ZNF451, GFRA2, NR1I2, PLCG1, TAF1A, GNG14, UBE2C, GTF2H2C, PDE1C, PPOX, DUOX2, CYRIB, CD300LG, C1orf194, MFAP3, RNF152, PDZD7, RWDD1, GRK5, ADCY5, FASTK, HTT,
TRAPPC11, BUB1B, SLC35F6, SEMA3G, SPRY2, DMAC2L, LETM1, FAM78A, RPS23, BCCIP, MAPDA, SPRYD4, PDZRN3, SHISAL1, MTX1, TP53I13, TRAPPC2B, DNAAF5, FBXW10B, NGDN, ACVRL1, DPEP1, GOLT1B, TAX1BP3, ZC2HC1C,
AVPI1, CSNK1G2, RARA, ABCC5, TAB1, PPP1R12C, VPS37D, CCDC150, EIF2D, ATP4B, EED, POLG, TBC1D14, KCTD11, NDC80, RPTOR, BTBD8, BSPRY, INO80E, CIB2, I3LA07_PIG, TTC4, RFFL, STYXL1, GTF3C6,
VPS26C, ARL11, SLC25A26, ANKZF1, LOC100520329, TCF21, CPT2, LRRC3C, ATG16L1, KCNG1, NMRAL1, TRPC4, SLC2A4, SUMO3, CCDC80, GCKR, PFKFB4, ATG4C, NTNG1, GDPD2, HHEX, PPM1L, TEX14, ABHD3, BOK,
TELO2, FOXN2, CD72, NT5E, DYRK3, ACOX3, PLEKHG5, GASK1A, GDPD5, INTS10, CALCR, ASNS, DUS1L, KASH5, TP73, TMEM25, PARD6G, CCNJL, TSPO2, A0A5G2R0J5_PIG, ZNF26, LOC100154979, BDKRB2, BLTP2, CHAC2,
PACSIN1, INTS13, SMCP, LOC100156664, CFAP298, ZNF385D, DEPDC1B, C17orf80, NUF2, LRP8, SLC43A2, HECA, DLEU7, RPS6KA1, KLHL35, RHOH, CADPS2, ACYP1, TAF11, GLIPR1, EIPR1, DGKE, NTM, MED10, DIS3,
TG, MTMR7, VWA1, TMEM150C, TENT4A, NKIRAS1, A0A5G2R693_PIG, GIGYF2, POFUT2, MIR212, LOC100512926, ZNF45, LRIF1, CIMIP2C, CSF2, LSM3, SBSN, PRRC2B, ASCL4, PLCH2, GSKIP, DNA2, ESM1, RHBDF1, SEMA3B,
KLHL20, TMEM37, SLC35H1, PLK3, THBD, FAM184A, NUP35, LOC100519473, TXLNG, APBB1, NIM1K, CYP3A22, WDR33, NDUFS6, KMT2B, SSU72, LDLRAD1, ATG9B, SBF1, ACTR6, ILF3, DGKD, RRH, A1BG, ZNF202,
PERM1, LOC110259265, PVALB, C1QTNF7, ZNF365, TEX2, ANKRD11, MON1A, TLR9, IYD, NCKAP1L, RNPEPL1, NALF2, LOC100515551, MPP7, KLHDC8A, PDE10A, KCNJ3, EMILIN2, BAG2, A0A5G2RFA1_PIG, TMEM151B, CNTN3, MIB2, GAREM2,
PDK1, RNF138, UPF2, APTX, RNASEH1, CLDN23, HMGB2, NDE1, SRM, HCST, PLEKHG3, CGN, MYCL, PTTG1, MR1, VSIG4, FBP1, MAST4, OPA1, ZNF787, RBM15B, PDIK1L, COIL, IFRD2, PCNX2,
SIK1, SLC30A8, SLC16A13, LOX, NPM3, OSCAR, MLX, DFFA, NAGLU, PLAUR, PSMD14, BMP3, DPH6, TUSC1, EMILIN1, ZBTB7B, POMT1, RTN4RL1, ACSS2, LANCL1, VAT1L, VMO1, IL10RA, NCF1, XRCC3,
SP9, VNN2, PIN1, PXDN, CRACR2A, ZFP1, SIRT5, EXOSC1, NOL4, PIGZ, CEP250, PTH2, HID1, PRSS55, PIANP, CDKN2C, KLHDC7B, PCGF6, FOXM1, P2RX5, STS-2, FNTB, TTC21B, CCDC171, SLC35F5,
LMTK2, LTBR, ALKBH4, SORBS3, YBX2, KLHL41, C1QC, ITGB1BP2, FKBPL, ZNF175, RBM27, TBX19, CTNND2, GNL3, TBC1D17, ZNF2, CENPC, DLGAP2, IL25, EFNA5, TMEM220, FAAH, LOC110255204, ACOX2, XPO4,
SGO1, DTNBP1, DCLRE1A, ALKBH1, DUSP19, AKAP12, HMGN3, COPS9, TNFRSF17, CCNE2, CDCA7, CCL24, KLHL12, COLEC10, OSTF1, PRKDC, KIAA0586, STK10, ALDH5A1, ZFP69B, FAM209B, CDC40, PAQR3, USP5, SLC35E4,
KLHDC7A, CYP4B1, SEMA4G, SMPD3, ALG14, SS18L2, MIR205, VGLL4, ZNF428, ZNF335, ENHO, MAN2C1, ASPA, NOPCHAP1, TTLL8, EIF4ENIF1, EXOC6, MRM3, ZNF777, DTX3L, GLI2, MRPS15, SCN2B, SGSM3, MRC2,
ZNF277, PRSS22, CYREN, CLMP, SLC45A2, DOCK3, CPOX, BET1, ARHGEF15, RPS27L, ERO1B, LYPLAL1, TBX15, RSRC1, SCN4A, KCNC4, C4orf19, C11orf1, ZKSCAN4, RET, TMEM154, TTF1, THTPA, MACROH2A2, FBXL18,
LAMC3, SLC22A15, METTL22, SKA1, PTPN23, LARS2, UBD, NDUFA1, ADORA2A, TEX30, FXYD5, PLXND1, A0A287B8J8_PIG, HFM1, XRCC1, CEP131, SFT2D3, PGAM2, RAB11FIP5, LYPD1, BACH1, DCPS, REL, MTERF3, MYO18B,
KHNYN, PTPRD, NGFR, CCDC18, TARS1, MTSS1, PKP1, PPTC7, SYNJ2, CREB3, ARSJ, SFXN3, TNFRSF18, KDM8, SFXN2, GPC1, SERPINA3-2, VPS11, SLC7A2, ARID5A, HOXD4, DSCAML1, ECM1, PACC1, GALNT18,
LRRFIP2, MRAP2, LRRC36, P4HTM, CENPQ, HEXIM1, TRABD, DYM, TMEM102, SLC35A3, ZBTB1, CD37, NFRKB, MAU2, LOC102158088, PGM3, WNT2, F1RM58_PIG, FUBP3, GTF2H3, PRKD2, URGCP, ITIH4, LOC100515643, CLEC19A,
COLGALT2, ADCY2, SLC75A1, MTERF1, DPP10, UBE2V1, ZNF385A, MTMR4, EML3, TRIM65, PLAC8, CAPRIN1, STC2, PDE1B, ZNF687, LRP2BP, METTL5, GFOD1, TMEM204, YDJC, DPF1, CA13, SLCO2B1, MARCHF8, B3GALT5,
TMEM101, ZNF467, FOXI1, HOXD8, INS, EMC9, DISP3, PLAAT3, PRPF40B, CLEC11A, NOS2, TUFM, DSC1, PITPNM2, HMOX1, PXDC1, PLGRKT, TMEM116, STARD3, FHDC1, ASTN2, DIPK1A, NCOA7, ZNF423, GPRC5B,
MSMB, MRPS35, TBATA, EPG5, FBXO39, TMEM126B, GCC1, RPS19, USF2, SNX25, DNAAF2, CSRNP1, NCCRP1, NRROS, CFAP73, KCNH2, NUFIP1, DST, CACYBP, TMEM222, MBD1, MIR30D, BANK1, MIR34A, ALDH1A1,
GPC3, LOC100156062, BTBD19, SORBS1, PCSK9, C11orf54, SYTL5, ssc-miR-19b, ORC1, CD44, TIMM8B, CSMD1, FOXI2, LRRC32, SLC47A2, ARL4A, TGDS, TMUB2, GADD45B, TRIB1, UROD, K7GKB8_PIG, ANGPT2, P2RY14, NR5A1,
LOC100624131, PPP6R3, DNAAF10, RBPMS2, SEMA6A, CLDN18, AXDND1, RAB13, SNTA1, GATA5, TAF6L, CLDN7, SHE, UACA, RANBP17, FAM76B, LCMT2, SNRNP48, MMAB, C2CD2L, NIP7, NSMCE4A, BTBD17, LYVE1, ZNF239,
SLX4, UBE2D4, SLC29A4, MGAT5B, VTI1B, STK32C, PLPP7, ZNF438, MIR124A-2, BLM, ORC6, KLF8, ZFYVE9, NHSL3, ARHGEF11, MRPL2, STRIP1, BAIAP3, PKNOX2, EMILIN3, DZIP3, COL12A1, ZNF541, GSTO1, EMC8,
CDK11, PPP1R26, BRMS1L, ELAC1, PDIA2, PSEN2, XYLB, NRDE2, FGD5, RIMBP2, THAP6, TFF3, SOST, CLCN5, SPATA4, SMN1, DHX29, MAD2L2, AMFR, TNFAIP3, CIAO1, SLC20A2, CA10, GBE1, ARHGAP24,
FAM53C, SMURF1, MMP24, IGSF9B, WNT10B, IHH, TOE1, DPY19L4, TSPAN33, AKNA, GNPDA2, PLCD1, ABCG5, MDFI, RRP12, MEGF11, OLFM3, TMEM106A, LSM11, CLPTM1L, NEBL, PDCD7, TRUB2, ZC3H12C, APOE,
MYO1G, NLRC3, NEGR1, PRDM6, CNTROB, URM1, ATL3, NDUFAF7, MDGA2, ROBO4, EIF2AK3, GALNT9, GRIK5, ZNF23, SDC1, SLC5A2, MARK1, ARHGDIB, EEF1E1, PTGR1, RNF167, FIBIN, RBFOX2, B3GAT1, A0A5G2QZ01_PIG,
NDST3, CHRNA9, CTCFL, MRPL35, CCDC107, ADCK1, TBCB, NEURL4, BIVM, CTPS1, CRABP2, LOC100627167, SEMA4F, MTFR1, TTL, RASA3, DBNDD1, FGF2, BUD23, PIK3IP1, ING3, LDB3, KLHDC4, ZNF34, NRXN2,
CPNE5, CCNJ, METTL1, TINF2, KLF1, CADM3, CLC, PIP4K2B, NDUFB4, PBX3, ARHGEF25, SMUG1, CLDN14, HOXB8, KLHDC2, COL9A2, PRMT7, LOC100739490, SLC25A25, SUSD4, ST6GALNAC6, HK1, TOPORS, SNRPE, MACO1,
ASAH2, CCRL2, ISCA2, SPACA6, KIAA1143, CDC6, MKS1, ANKMY2, TLCD3B, MAST2, CDK2, POLR3C, SPATA7, BBS7, CD38, ARHGEF16, CNOT10, ADAMTS15, CLCN1, ZSCAN31, STK26, LGI3, LOC100516631, TM4SF18, NUAK1,
ZDHHC15, MAMLD1, KCNJ11, MSX1, TNS4, CFAP184, CUTC, SPRED3, TBC1D32, CNTNAP5, AP4B1, SLC45A1, ST6GAL2, XPA, C4A, ERICH1, SLC35A1, HKDC1, PHF1, MDGA1, DVL1, GDF11, COMMD2, NR4A2, TMCC2,
CCDC110, ADAP2, TSPAN6, ALG12, VAMP1, ARHGAP21, SPRTN, ZFAND4, CHPF, POLR3E, AGTR1, FANCD2, SDR42E1, NUDT6, CCDC90B, P3H3, CCDC120, FXR2, HOXB2, SLC25A14, SH2D6, BIN3, GGT5, RASEF, TTC9,
IFIT1, MMD, LIN52, PDK4, SAE1, SERINC2, MIR2411, PDE12, IZUMO1, SNTB1, PICK1, VRK2, P2RY12, TANGO2, CDIP1, PROCR, FOXA3, PGM2L1, VMA22, CLIC2, RAD54B, SLCO5A1, PRPS1, UPTI, ZGPAT,
LOC100153598, UPK2, CCDC66, SYNGR3, TUBA8, URB2, UNC13B, ZC3H8, SLC39A8, RRS1, ASPM, HECTD4, GRK7, SPR, GALNT16, CRELD1, GPN1, HDAC11, LIN7B, CATIP, UPK3BL2, MIR95, NUAK2, CCDC24, STAB1
